Organism: Aspergillus nidulans FGSC A4
Source: Gene Ontology annotations
Aspect: molecular function
Evidence codes: IBA biological aspect of ancestor; IEA electronic annotation

Genes annotated directly (2):
- AN0369: enables, IBA
- AN4404: enables, IBA

Genes annotated directly: enables, IEA (5):
ANIA_03918, AN10522, ANIA_10540, lap1, ANIA_08445

Further genes annotated to more specific terms (17):
- ANIA_06641 (uncharacterized protein)
- ANIA_01582 (M24 family metallopeptidase)
- ANIA_01638 (M1 family metallopeptidase)
- ANIA_03459 (metallodipeptidase)
- AN0832
- fpaI (putative methionine aminopeptidase, type I)
- ANIA_01780 (aminopeptidase)
- ANIA_05199 (methionine aminopeptidase MAP1)
- ANIA_04282 (M1 family metallopeptidase)
- pepP
- ANIA_11070 (M18 family aminopeptidase)
- ANIA_10351 (M18 family aminopeptidase)
- ANIA_10986 (M20 family metallopeptidase)
- cps1 (Gly-Xaa carboxypeptidase)
- ANIA_07121 (M14 family metallopeptidase)
- ANIA_00224 (dipeptidase)
- ampp (aminopeptidase P)

GO term: metalloexopeptidase activity
Catalysis of the hydrolysis of a peptide bond not more than three residues from the N- or C-terminus of a polypeptide chain by a mechanism in which water acts as a nucleophile, one or two metal ions hold the water molecule in place, and charged amino acid side chains are ligands for the metal ions.
Identifier: GO:0008235
Parent terms: is a metallopeptidase activity; is a exopeptidase activity
Child terms with annotated genes: metallocarboxypeptidase activity (3); metalloaminopeptidase activity (14); metallodipeptidase activity (2)
